Signature: Leukemia_McWeeney10_885genes
Species: Homo sapiens
Database: GeneSigDB
Description: Table S1. Genes with differential expression on univariate analysis between cytogenetic responders and non-responders
Tissue: Leukemia
Study organism: Human
Platform: affy_U133Plus2
Source paper: PMID 19837975, TableS11

Genes (626):
ABAT, ABCA1, ABCA5, AC008074.1, AC008392.1, AC009299.3, AC009948.3, AC011841.1, AC018737.1, AC022415.1, AC027612.6, AC090186.1, AC112641.1, AC127496.3, AC132872.1, ACVR1, ADA2, ADAM1A, ADAMTS1, ADGRG6, ADM, AGPAT5, AHI1, AHSP, AKAP19,
AKT3, AKTIP, AL359259.1, ALAS2, ALG10, ALOX5AP, AMY1C, ANGPT1, ANKRD28, ANKRD37, ANKRD46, ANKRD50, ANKRD6, ANTXR2, ANXA1, APC, APH1B, APOBEC3B, APPBP2, ARG2, ARL10, ARL4C, ARMCX2, ARMCX4, ATL1,
ATP6V1H, AUTS2, AZU1, B4GALT6, BACH2, BAZ2B, BBS10, BBX, BCL11A, BET1, BEX5, BICD1, BKGD, BMP2K, BMPR1B, BRD7, BRI3BP, C1RL, C21orf91, C6orf120, CA13, CALN1, CAMK1D, CARD8, CARF,
CASD1, CAVIN2, CBFA2T2, CCDC18, CCDC181, CCNL1, CCSER2, CD109, CDK6, CEBPB, CEBPD, CEP68, CEP70, CFD, CFH, CFHR1, CHD2, CHRM3, CITED2, CLEC7A, CLIP4, CLN5, CMAHP, CNST, COL5A2,
CREBL2, CREBRF, CREBZF, CSTA, CSTF3, CTC-231O11.1, CTC-241N9.1, CTD-2366F13.1, CTSE, CTSG, CTSH, CTTNBP2NL, CXADR, CXCL2, CXCL3, CXCR4, CYB5B, CYBRD1, CYP2E1, CYRIA, CYSLTR1, CYYR1, DAPK1, DDX17, DHFR2,
DHRS9, DIRAS3, DISC1, DMD, DMXL1, DNAJA4, DNAJC16, DNAJC3-DT, DNM3, DOCK10, DSEL, DSG2, DUSP1, DUSP2, DYNLT5, EGFL6, EGR1, ELANE, ELOVL7, EMCN, EMSY, EPAS1, EPB42, EPG5, EPSTI1,
EREG, ERG, ERGIC2, ERICH1, ETNK1, EZR, F2RL1, FAIM, FAM135A, FAM171B, FAM209B, FAM30A, FAM3C, FBXL4, FCER1G, FCN1, FEM1B, FGD5, FGR, FHL1, FNBP1, FNDC3B, FNIP1, FOSB, FREM1,
FRMD4B, FSD1L, FST, FTX, FUS, G0S2, G2E3, GAB1, GABARAPL3, GALK2, GAS2, GIMAP6, GIMAP7, GLIPR1-AS1, GNAI1, GNLY, GOLGA8B, GPATCH2, GPBP1, GPC6, GPRASP2, GSTT1, GUCY1A1, GUCY1B1, H1-2,
H2AC11, H2AC15, H2AC19, H2AC6, H2AC8, H2BC12, H2BC21, H2BC4, H2BC5, H2BC7, H2BC8, H3C10, H3C4, HAL, HBA1, HBEGF, HDAC9, HEMGN, HERC4, HERC5, HK2, HLA-DOA, HLA-DPA1, HLA-DQA1, HLF,
HMGCR, HMOX1, HNRNPA2B1, HNRNPU, HOMER3, HOXB3, HPGDS, HSPA1A, HSPA1B, HTR1F, IDH1, IDS, IFI27, IFI30, IFI6, IFT70B, IFT80, IKBIP, IKZF2, IL10RA, IL18R1, IL1B, IL33R, INPP4B, INSIG2,
IRAK3, IRF5, ISG15, IST1, ITGA2, ITGB8, ITPR1, ITPRIPL2, JCHAIN, JRKL, KANSL1, KATNBL1, KDM6A, KDSR, KIAA0087, KIF21A, KLF2, KLF4, KLF6, KLHDC1, KLHL13, KLHL23, KMT5B, KRCC1, KRT13,
LACC1, LAPTM4B, LCMT2, LCORL, LDOC1, LEPR, LGALS1, LGALS3, LIMCH1, LINC00205, LMBR1, LMLN, LMO2, LNX1, LPAR6, LRCH3, LRRC1, LRRC34, LRRC70, LY86, LYZ, MAF, MAFB, MANEA, MAP2K4,
MARCKS, MAST4, MAT2A, MCTP1, MDM2, MECOM, MED31, MEF2C, MEG3, MEIS1, MERTK, METRNL, METTL15, METTL4, MGAT2, MICU3, MIR155, MIR21, MIR221, MIR568, MIR99AHG, MIRLET7I, MLF1, MLLT3, MMRN1,
MOSMO, MPDZ, MPHOSPH6, MPO, MPZL2, MRC1, MS4A3, MSANTD2, MT1E, MT1G, MT1H, MT1X, MTARC2, MUC4, MXD1, MYCT1, MYL4, MYLK4, NABP1, NAP1L2, NAP1L3, NAPEPLD, NAPSB, NBEA, NEK7,
NEURL1B, NFIB, NFKBIZ, NFYA, NHLRC3, NIPSNAP3B, NKAIN2, NKIRAS1, NKTR, NLK, NLRC3, NME8, NMRK1, NPAT, NRDC, NSUN7, NUDCD1, NUDT12, NUP62CL, OASL, OCLN, OGT, OLFML2A, P2RY1, PAQR8,
PARD6B, PAWR, PBX1, PCDH9, PCGF5, PCIF1, PCMTD1, PCNX1, PCNX4, PDCD2, PDCD4, PDE4DIP, PDGFD, PDXK, PGBD2, PHLDB2, PHTF1, PIEZO2, PIGF, PIGM, PIM1, PKLR, PLAGL2, PLAUR, PLBD1,
PLCB4, PLCL2, PLD1, PLSCR4, PMAIP1, POLI, POLR1B, PPM1A, PPP1R9A, PPP4R3B, PRDM5, PRKG1, PRTN3, PTBP3, PTER, PTGS2, PTPN13, PTPRE, PYGM, QSER1, RAB14, RAB20, RAB22A, RAB27A, RAB27B,
RAB39B, RAPGEF2, RASA1, RASGEF1A, RASGEF1B, RBM12, RBM12B, RBM25, RBM33, RBM47, RBPMS, RC3H2, RECK, RFX3, RFX7, RGS18, RHOB, RHOBTB3, RIPOR2, RMND5A, RNASE3, RNF149, RNF217, ROBO1, RP11-101P17.7,
RP11-11N9.4, RP11-305E17.6, RP11-322M19.1, RP11-457M11.2, RP11-556N21.1, RP11-617D20.1, RP11-764K9.1, RP11-798K23.5, RP11-85F14.5, RSPRY1, RXFP1, S100A10, S100A12, S100A8, S100A9, S100P, SATB1, SCARNA13, SCN9A, SCYL3, SEL1L3, SEPSECS, SERAC1, SERPINA1, SERPINB2,
SETX, SFXN1, SH3GL3, SHANK3, SHTN1, SIMC1, SLC16A6, SLC20A1, SLC22A4, SLC24A1, SLC25A27, SLC25A36, SLC26A11, SLC26A2, SLC30A1, SLC35B3, SLC35F5, SLC44A5, SLC60A2, SLC7A7, SLC8A3, SLITRK5, SMIM14, SNX9, SOCS2,
SOD2, SOHLH2, SOS1, SPATA6, SPOCK3, SPP1, SPTLC2, SSBP2, ST8SIA4, STAM2, STAMBPL1, STON2, STRAP, STXBP5, STXBP6, SUN1, TAGAP, TANC1, TAOK1, TBC1D32, TBCEL, TC2N, TCEAL7, TCF12, TCF4,
TESPA1, TFEC, THBD, TIAM2, TIGD7, TIMP3, TIPE2, TM4SF1, TMCC1, TMEM106A, TMEM163, TMEM177, TMEM178A, TMEM182, TMEM200A, TMEM273, TMEM45A, TMEM64, TMEM87B, TMOD2, TNFAIP8, TNFSF4, TNRC6B, TOM1L1, TPBG,
TPD52L1, TRIM13, TRIM16L, TRIP11, TRIQK, TRMT1L, TRPS1, TSC22D1, TTC14, TTC3, TTC33, TTC7A, TTF1, TTLL11, TTLL5, TTLL7, TTN, TUBB2A, TYROBP, U6, UBE2V2, UBTD2, UPP1, UROD, USP15,
USP3, USP34, USP53, VCPIP1, VEZT, VGLL3, VIM, VNN1, VWA5A, VWF, WASH6P, WDR17, WHAMM, ZBTB38, ZBTB43, ZC3H12C, ZC3H13, ZC3HAV1L, ZDHHC13, ZDHHC21, ZKSCAN1, ZKSCAN7, ZMAT3, ZMYM1, ZNF124,
ZNF140, ZNF148, ZNF17, ZNF189, ZNF200, ZNF23, ZNF239, ZNF253, ZNF260, ZNF280D, ZNF283, ZNF285, ZNF404, ZNF420, ZNF44, ZNF471, ZNF542P, ZNF605, ZNF616, ZNF623, ZNF697, ZNF718, ZNF721, ZNF81, ZNF883,
ZNRF2
